# deoxyribonucleoside triphosphate catabolic process

Organism: Bos taurus
Source: Gene Ontology annotations
Aspect: biological process
Evidence codes: IEA electronic annotation

The chemical reactions and pathways resulting in the breakdown of a deoxyribonucleoside triphosphate, a compound consisting of a nucleobase linked to a deoxyribose sugar esterified with triphosphate on the sugar.

Genes annotated directly (1):
- ITPA (inosine triphosphatase): involved in, IEA

Further genes annotated to more specific terms (5):
- DUT (deoxyuridine triphosphatase)
- A0ABI0P0L4
- DCTPP1 (dCTP pyrophosphatase 1)
- SAMHD1 (SAM and HD domain containing deoxynucleoside triphosphate triphosphohydrolase 1)
- NUDT16 (nudix hydrolase 16)

Identifier: GO:0009204
Synonyms: deoxyribonucleoside triphosphate breakdown; deoxyribonucleoside triphosphate catabolism; deoxyribonucleoside triphosphate degradation
Parent terms: is a nucleotide catabolic process; is a deoxyribonucleoside triphosphate metabolic process; is a deoxyribose phosphate catabolic process
Child terms with annotated genes: dGTP catabolic process (1); dCTP catabolic process (1); dITP catabolic process (1); dATP catabolic process (1); dUTP catabolic process (2)
